Organism: Homo sapiens
Source: Harmonizome
Phenotype-causing gene mutations of human phenotypes from disease knowledgebases

GNAS (macronodular adrenal hyperplasia)
KCNJ1, SLC12A1 (abnormality of unsaturated fatty acid metabolism; An abnormality of unsaturated fatty acid metabolism. (Human Phenotype Ontology, HP_0011022))
COL11A1, COL11A2, COL2A1, SLC26A2, SLC35D1 (dumbbell-shaped long bone; An abnormal appearance of the long bones with resemblance to a dumbbell, a short bar with a weight at each end. That is, the long bone is shortened and displays flaring (widening) of the metaphyses. (Human Phenotype Ontology, HP_0000947))
SAMHD1, TREX1 (chilblain lesions; Chilblains are acral ulcers. (Human Phenotype Ontology, HP_0009710))
F2, PGM1, PROC, PROS1, SERPINC1 (cerebral venous thrombosis; disease cluster belonging to disease group cardiovascular (Genetic Association Database))
CAMTA1, HDAC8 (short ear; Median longitudinal ear length less than two SD above the mean determined by the maximal distance from the superior aspect to the inferior aspect of the external ear. (Human Phenotype Ontology, HP_0400005))
MYOZ2, PRKAG2, SCN5A, TRPM4 (left bundle branch block; A conduction block of the left branch of the bundle of His. This manifests as a generalized disturbance of QRS morphology on EKG. (Human Phenotype Ontology, HP_0011713))
LYL1 (lymphoid leukemia)
AMER1 (paranasal sinus hypoplasia; Underdevelopment of the paranasal sinuses. (Human Phenotype Ontology, HP_0006784))
ABCC8, GCK, INS, KCNJ11, PAX4 (beta-cell dysfunction)
B3GALT6, POMGNT1 (congenital myopia; Myopia apparent at birth. (Human Phenotype Ontology, HP_0008012))
FLNA, ZSWIM6 (abnormality of the clivus; An abnormality of the clivus, which is the inclined bony region of the posterior cranial fossa located between the sella turcica and the foramen magnum. (Human Phenotype Ontology, HP_0010558))
PDE6H (progressive cone degeneration)
ABCG5, ABCG8 (episodic hemolytic anemia; A form of hemolytic anemia that occurs in repeated episodes. (Human Phenotype Ontology, HP_0004802))
OTOF, SOX10 (absent brainstem auditory responses; Lack of measurable response to stimulation of auditory evoked potentials. (Human Phenotype Ontology, HP_0004463))
COL2A1, KIF22 (narrow femoral neck; An abnormally reduced diameter of the femoral neck (which is the process of bone, connecting the femoral head with the femoral shaft). (Human Phenotype Ontology, HP_0008819))
DNAAF19, ODAD1, HYDIN, RSPH9 (ciliary dyskinesia; A deviation from the normally well coordinated pattern of intracellular and intercellular synchrony of motile cilia. Dyskinetic cilia usually beat out of synchrony relative to neighboring cilia. (Human Phenotype Ontology, HP_0012265))
ANO5, DYNC1H1, HNRNPDL, TRPV4 (proximal lower limb amyotrophy; Muscular atrophy affecting proximally located muscles of the legs, i.e., of the thigh. (Human Phenotype Ontology, HP_0008956))
ADCY1, CDH23, COCH, HGF, MARVELD2, TIMM8A (childhood onset sensorineural hearing impairment; Sensorineural hearing impairment with childhood onset. (Human Phenotype Ontology, HP_0011474))
BMP2, BMPR1B, COL2A1, GDF5, IRX5, RUNX2 (short 2nd finger; Hypoplasia of the second finger, also known as the index finger. (Human Phenotype Ontology, HP_0009536))
FLNA (bulbous tips of toes; An abnormality of the morphology of the toes, such that the tips of the toes are prominent and bulbous. (Human Phenotype Ontology, HP_0001782))
CTSC, DSP (tapered distal phalanges of finger; A reduction in diameter of the distal phalanx of finger towards the distal end. (Human Phenotype Ontology, HP_0009884))
CRYBA4, HSF4 (lamellar cataract; A congenital cataract in which opacity is limited to layers of the lens external to the nucleus (i.e., the perinuclear region), i.e., between the nuclear and cortical layers of the lens. (Human Phenotype Ontology, HP_0007971))
ATXN1, FXN, HSPB8, TRPV4 (abnormal peripheral action potential amplitude; An anomaly in the magnitude of the action potential along a peripheral nerve, that is, of the rapid rise and fall of the electrical membrane potential of the nerve. (Human Phenotype Ontology, HP_0030179))
GSS (glyoxalase deficiency)
ADA, BCL2 (b-cell lymphoma; A non-Hodgkin lymphoma that has_material_basis_in B cells. (Human Disease Ontology, DOID_707))
NFIX (distal widening of metacarpals; Abnormal increase in width of the distal region of the metacarpal bones. (Human Phenotype Ontology, HP_0006048))
GLI3, HOXD13 (y-shaped metacarpals; Y-shaped metacarpals are the result of a partial fusion of two metacarpal bones, with the two arms of the Y pointing in the distal direction. Y-shaped metacarpals may be seen in combination with polydactyly. (Human Phenotype Ontology, HP_0006042))
AICDA, CD40, CD40LG, UNG (impaired ig class switch recombination; An impairment of the class-switch recombination process that normally leads B lymphocytes to produce IgG, IgA, or IgE. (Human Phenotype Ontology, HP_0002959))
SRCAP (persistent left superior vena cava)

Collection: HPO Gene-Disease Associations
